iModulon: XylR
Organism: Escherichia coli K-12
Source: iModulonDB, PRECISE 278
Method: independent component analysis of RNA-seq profiles; genes with weights of opposite sign move in opposite directions
Regulator: XylR
Function: Xylose catabolism
Category: Carbon Source Utilization

Genes (13):
- xylA (xylose isomerase): weight +0.328
- xylF (xylose ABC transporter periplasmic binding protein): weight +0.316
- xylE (D-xylose:H(+) symporter): weight +0.282
- xylG (xylose ABC transporter ATP binding subunit): weight +0.262
- xylH (xylose ABC transporter membrane subunit): weight +0.250
- xylB (xylulokinase): weight +0.249
- yagG (putative D-xylonate transporter YagG): weight +0.203
- yicJ (putative xyloside transporter YicJ): weight +0.191
- yagH (putative xylosidase/arabinosidase): weight +0.183
- yicI (alpha-D-xyloside xylohydrolase): weight +0.161
- xylR (DNA-binding transcriptional dual regulator XylR): weight +0.145
- yiaB (PF05360 family inner membrane protein YiaB): weight +0.124
- yiaA (PF05360 family inner membrane protein YiaA): weight +0.117
